snoRNA binding
Aspergillus nidulans FGSC A4, Gene Ontology annotations

Binding to a small nucleolar RNA.

Identifier: GO:0030515
Parent terms: is a RNA binding
Child terms with annotated genes: U3 snoRNA binding (8); box C/D sno(s)RNA binding (1); box H/ACA snoRNA binding (4)
Aspect: molecular function
Evidence codes: IBA biological aspect of ancestor; IEA electronic annotation

Genes annotated directly: enables, IEA (6):
ANIA_00647 ANIA_10798 ANIA_05010 ANIA_02147 ANIA_00247 ANIA_08254

Genes annotated directly: enables, IBA (4):
ANIA_00305, ANIA_08015, ANIA_10454, utp10

Genes annotated directly: enables, IBA; IEA (4):
ANIA_06171, ANIA_09398, nop58, sik1

Further genes annotated to more specific terms (8):
- ANIA_00695 (uncharacterized protein)
- ANIA_01319 (uncharacterized protein)
- ANIA_04456 (ribosomal RNA-processing protein RRP9)
- ANIA_04460 (U3 snoRNA-associated protein UTP13)
- ANIA_06334 (GTPase BMS1)
- ANIA_08724 (WW domain binding protein 11)
- ANIA_10712 (H/ACA ribonucleoprotein complex subunit GAR1/NAF1)
- utp25
